# saroglitazar

Organism: Homo sapiens
Source: Probes & Drugs

Targets (10):
- ADORA3 (adenosine A3 receptor): biochemical pActivity 4.83
- ADRA1A (adrenoceptor alpha 1A): cellular pActivity 4.82
- CHRM1 (cholinergic receptor muscarinic 1): cellular pActivity 4.73
- DRD3 (dopamine receptor D3): biochemical pActivity 4.65
- PDE4A (phosphodiesterase 4A): biochemical pActivity 4.96
- PGR (progesterone receptor): biochemical pActivity 5.07
- PPARA (peroxisome proliferator activated receptor alpha): agonist; drug target
- PTGS1 (prostaglandin-endoperoxide synthase 1): biochemical pActivity 5.02
- SLC6A2 (solute carrier family 6 member 2): biochemical pActivity 4.61
- TBXA2R (thromboxane A2 receptor): cellular pActivity 4.78
